microRNA set: positive regulation of DNA helicase activity (GO:1905776)
Species: Homo sapiens
Database: miEAA, GO Annotations indirect mature

microRNAs (45):
hsa-miR-122-5p hsa-miR-1277-5p hsa-miR-134-5p hsa-miR-150-5p hsa-miR-190a-3p hsa-miR-1976 hsa-miR-223-5p hsa-miR-30a-5p hsa-miR-3118 hsa-miR-3149 hsa-miR-3164 hsa-miR-3199 hsa-miR-324-3p hsa-miR-329-3p hsa-miR-33a-3p hsa-miR-362-3p hsa-miR-365a-5p hsa-miR-365b-5p hsa-miR-3941 hsa-miR-410-3p hsa-miR-4279 hsa-miR-4501 hsa-miR-4645-5p hsa-miR-4673 hsa-miR-4722-3p
hsa-miR-4762-5p hsa-miR-4999-3p hsa-miR-5011-5p hsa-miR-508-5p hsa-miR-511-3p hsa-miR-548e-5p hsa-miR-562 hsa-miR-5697 hsa-miR-603 hsa-miR-6727-3p hsa-miR-6747-3p hsa-miR-6778-3p hsa-miR-6814-5p hsa-miR-6820-3p hsa-miR-6835-3p hsa-miR-6867-5p hsa-miR-8052 hsa-miR-8066 hsa-miR-8068 hsa-miR-8485
